# HIP1

Organism: Homo sapiens
Source: miEAA, miRTarBase mature

microRNAs (73):
- hsa-miR-106a-5p
- hsa-miR-106b-5p
- hsa-miR-130b-5p
- hsa-miR-1343-3p
- hsa-miR-138-2-3p
- hsa-miR-150-5p
- hsa-miR-17-5p
- hsa-miR-186-3p
- hsa-miR-204-3p
- hsa-miR-20a-5p
- hsa-miR-20b-5p
- hsa-miR-210-5p
- hsa-miR-301a-5p
- hsa-miR-301b-5p
- hsa-miR-302a-3p
- hsa-miR-302b-3p
- hsa-miR-302c-3p
- hsa-miR-302d-3p
- hsa-miR-302e
- hsa-miR-3660
- hsa-miR-372-3p
- hsa-miR-373-3p
- hsa-miR-4437
- hsa-miR-4526
- hsa-miR-4646-5p
- hsa-miR-4674
- hsa-miR-4731-5p
- hsa-miR-4747-5p
- hsa-miR-4753-3p
- hsa-miR-4768-5p
- hsa-miR-4999-3p
- hsa-miR-5089-5p
- hsa-miR-512-3p
- hsa-miR-5196-5p
- hsa-miR-519d-3p
- hsa-miR-520a-3p
- hsa-miR-520b-3p
- hsa-miR-520c-3p
- hsa-miR-520d-3p
- hsa-miR-520e-3p
- hsa-miR-520f-3p
- hsa-miR-520g-3p
- hsa-miR-520h
- hsa-miR-526b-3p
- hsa-miR-5589-5p
- hsa-miR-619-5p
- hsa-miR-636
- hsa-miR-640
- hsa-miR-642a-3p
- hsa-miR-642b-3p
- hsa-miR-6506-5p
- hsa-miR-6719-3p
- hsa-miR-6730-3p
- hsa-miR-6742-3p
- hsa-miR-6747-3p
- hsa-miR-6752-3p
- hsa-miR-6778-3p
- hsa-miR-6783-3p
- hsa-miR-6791-3p
- hsa-miR-6801-3p
- hsa-miR-6809-3p
- hsa-miR-6810-3p
- hsa-miR-6817-3p
- hsa-miR-6829-3p
- hsa-miR-6833-3p
- hsa-miR-6836-3p
- hsa-miR-6852-5p
- hsa-miR-6873-3p
- hsa-miR-7108-3p
- hsa-miR-7110-3p
- hsa-miR-760
- hsa-miR-93-5p
- hsa-miR-939-3p
